Organism: Mus musculus
Source: Gene Ontology annotations
Aspect: biological process
Evidence codes: IBA biological aspect of ancestor; IDA direct assay; IEA electronic annotation; IMP mutant phenotype; ISO sequence orthology

Genes annotated directly (3):
- Selenon (selenoprotein N): acts upstream of or within, IMP PMID:28106121
- Slc23a1 (solute carrier family 23 (nucleobase transporters), member 1): involved in, IMP PMID:11984597; IDA PMID:15333707; IDA PMID:18668520; IBA; 2 more
- Slc23a2 (solute carrier family 23 (nucleobase transporters), member 2): involved in, IMP PMID:15333707; IDA PMID:18668520; IBA; ISO; 1 more

GO term: L-ascorbic acid transmembrane transport
The process in which L-ascorbic acid is transported across a lipid bilayer, from one side of a membrane to the other. L-ascorbate, (2R)-2-[(1S)-1,2-dihydroxyethyl]-4-hydroxy-5-oxo-2,5-dihydrofuran-3-olate, is vitamin C and has co-factor and anti-oxidant activities in many species.
Identifier: GO:0015882
Synonyms: L-ascorbate transport; vitamin C transport
Parent terms: is a monosaccharide transmembrane transport; is a vitamin transmembrane transport; is a carboxylic acid transmembrane transport
